phospholipase C-inhibiting G protein-coupled receptor signaling pathway
Drosophila melanogaster, Gene Ontology annotations

A G protein-coupled receptor signaling pathway which proceeds with inhibition of phospholipase C (PLC) activity and a subsequent decrease in the levels of cellular inositol trisphosphate (IP3) and diacylglycerol (DAG).

Identifier: GO:0030845
Synonyms: G-protein-coupled inhibitory pathway of phospholipase C; GPCR signaling pathway coupled to inhibition of phospholipase C activity; GPCR signaling pathway via inhibition of PLC; phospholipase C-inhibiting G-protein coupled receptor signaling pathway; PLC-inhibiting GPCR signaling pathway
Parent terms: is a G protein-coupled receptor signaling pathway
Aspect: biological process
Evidence codes: IMP mutant phenotype

Genes annotated directly (1):
- inaC (inactivation no afterpotential C): involved in, IMP PMID:16005297
